Organism: Schizosaccharomyces pombe
Source: PomBase single-locus phenotype annotations

Genes whose perturbation gives this phenotype (1):
- mad3 (mitotic spindle checkpoint protein Mad3): mad3-3D/E (amino_acid_mutation, Not assayed or wild type, Enzyme assay data) PMID:26882497; mad3-4D/E (amino_acid_mutation, Not assayed or wild type, Enzyme assay data) PMID:26882497; mad3-7D/E (amino_acid_mutation, Not assayed or wild type, Enzyme assay data) PMID:26882497

Further genes annotated to more specific terms (1):
dnt1

Phenotype: increased ubiquitin ligase activity
A molecular function phenotype in which the observed rate of ubiquitin ligase activity is increased.
Identifier: FYPO:0002972
Synonyms: increased ubiquitin-protein ligase activity
Parent terms: is a increased catalytic activity; is a abnormal ubiquitin ligase activity
Child terms with annotated genes: increased ubiquitin ligase activity during mitotic metaphase (1)
